Highly expressed in CD14 cell
Mus musculus, miEAA, Cellular miRNAome Highly expressed mature

microRNAs (12):
- mmu-miR-30e-5p
- mmu-miR-191-5p
- mmu-miR-16-5p
- mmu-miR-142a-5p
- mmu-miR-92a-3p
- mmu-miR-181a-5p
- mmu-miR-26a-5p
- mmu-let-7f-5p
- mmu-miR-22-3p
- mmu-miR-21a-5p
- mmu-miR-26b-5p
- mmu-let-7c-5p
